# cell morphogenesis involved in neuron differentiation (GO:0048667)

Organism: Danio rerio
Source: FishEnrichr library GO Biological Process GeneRIF Predicted zscore
Set type: genes predicted for the term from their co-expression with genes already linked to it

Genes (74):
appa, appb, arhgap1, atp6v0cb, atp6v1aa, atp6v1b2b, barx1, bbs1, c1qtnf4, cacna1aa, cacna1ab, cacng2a, ccdc136b, ccm2, clstn1, cnr1, cntn1b, cplx2a, crim1, dclk2a, dlx1a, dlx2a, dmxl2, dpf3, edn1,
elavl4, elovl4b, epha4a, fat1a, fez1, flot2a, foxo3b, gabrb2a, gas7a, gatd3l, glcci1a, hs3st3l, itgb8, kidins220b, lmo4b, LOC101883726, map1b, mapk8ip3, maptb, mstnb, ndrg1b, ndrg4, neurod1, npas4a, nr2f1b,
nsfa, ntrk2b, ocrl, olfm1a, opn1lw1, opn4.1, otx2b, pax6a, plxnb2b, qkia, rbp3, rho, rnpc3, scn8aa, shox, slc17a7a, slc8a4a, snap25a, tp53bp2b, trappc11, twsg1a, vamp2, zic1, zic2a
